Relations of Homo sapiens ZNF232 in curated interaction databases, through Pathway Commons

ZNF232 interacts with ADGRG2 (HPRD) [PMID 15174051]; ADRA1B (HPRD) [PMID 15174051]; AGA (HPRD) [PMID 15174051]; AHSG (HPRD) [PMID 15174051]; ALB (IntAct/BioGRID/HPRD) [PMID 15174051]; AMPD3 (HPRD) [PMID 15174051]; AP1M1 (HPRD) [PMID 15174051]; AP4E1 (HPRD) [PMID 15174051]; APOA1 (HPRD) [PMID 15174051]; APOA2 (HPRD) [PMID 15174051]; APOA4 (HPRD) [PMID 15174051]; APOC1 (HPRD) [PMID 15174051]; APOC2 (HPRD) [PMID 15174051]; APOC3 (HPRD) [PMID 15174051]; APOE (HPRD) [PMID 15174051]; APPBP2 (IntAct/BioGRID) [PMID 28514442, 33961781]; ATM (HPRD) [PMID 15174051]; ATXN10 (IntAct) [PMID 32814053]; BBC3 (HPRD) [PMID 15174051]; CABLES1 (HPRD) [PMID 15174051]; CAMTA1 (HPRD) [PMID 15174051]; CDC45 (HPRD) [PMID 15174051]; CDCP1 (HPRD) [PMID 15174051]; CEP44 (HPRD) [PMID 15174051]; CFB (HPRD) [PMID 15174051].
ZNF232 interacts with CFD (HPRD) [PMID 15174051]; CFH (HPRD) [PMID 15174051]; CHKB (HPRD) [PMID 15174051]; CLCA2 (HPRD) [PMID 15174051]; CNOT1 (HPRD) [PMID 15174051]; CRB1 (HPRD) [PMID 15174051]; CROT (HPRD) [PMID 15174051]; CST3 (HPRD) [PMID 15174051]; CTSL (HPRD) [PMID 15174051]; DCD (HPRD) [PMID 15174051]; DERL1 (HPRD) [PMID 15174051]; DGKG (HPRD) [PMID 15174051]; DICER1 (HPRD) [PMID 15174051]; DLG3 (IntAct/BioGRID) [PMID 28514442, 33961781]; DMD (HPRD) [PMID 15174051]; ELAVL4 (IntAct) [PMID 32814053]; EMD (IntAct/BioGRID) [PMID 25416956]; F2 (HPRD) [PMID 15174051]; F7 (HPRD) [PMID 15174051]; FGA (HPRD) [PMID 15174051]; FN1 (HPRD) [PMID 15174051]; FOS (IntAct) [PMID 32814053]; FTO (IntAct/BioGRID) [PMID 28514442, 33961781]; FXR2 (IntAct/BioGRID) [PMID 32296183]; GABBR1 (HPRD) [PMID 15174051].
ZNF232 interacts with GARIN5B (HPRD) [PMID 15174051]; GCN1 (HPRD) [PMID 15174051]; GFAP (IntAct/HPRD) [PMID 15174051, 32814053]; GJC2 (HPRD) [PMID 15174051]; GRAP2 (HPRD) [PMID 15174051]; GRB2 (IntAct) [PMID 32814053]; GRIA1 (IntAct) [PMID 32814053]; GSN (HPRD) [PMID 15174051]; GTF2H2 (IntAct/BioGRID) [PMID 28514442, 33961781]; HP (HPRD) [PMID 15174051]; HPX (HPRD) [PMID 15174051]; HSF1 (IntAct) [PMID 32814053]; HTRA2 (IntAct) [PMID 32814053]; IGDCC4 (HPRD) [PMID 15174051]; IGHG1 (HPRD) [PMID 15174051]; IGKC (HPRD) [PMID 15174051]; ITGA2 (HPRD) [PMID 15174051]; ITGB5 (HPRD) [PMID 15174051]; ITIH1 (HPRD) [PMID 15174051]; JARID2 (HPRD) [PMID 15174051]; JPH3 (IntAct) [PMID 32814053]; KCNMA1 (HPRD) [PMID 15174051]; KLHL29 (IntAct/BioGRID) [PMID 28514442]; KLK3 (HPRD) [PMID 15174051]; KRT1 (HPRD) [PMID 15174051].
ZNF232 interacts with KRT10 (HPRD) [PMID 15174051]; KRT13 (HPRD) [PMID 15174051]; KRT14 (HPRD) [PMID 15174051]; KRT16 (HPRD) [PMID 15174051]; KRT5 (HPRD) [PMID 15174051]; KRT6A (HPRD) [PMID 15174051]; KRT6B (HPRD) [PMID 15174051]; KRT9 (HPRD) [PMID 15174051]; LAT (HPRD) [PMID 15174051]; LDB3 (HPRD) [PMID 15174051]; MIA2 (HPRD) [PMID 15174051]; MPPED1 (IntAct/BioGRID) [PMID 26186194, 28514442, 33961781]; MTUS2 (IntAct/BioGRID) [PMID 25416956, 32296183]; MYL4 (HPRD) [PMID 15174051]; NCOA3 (HPRD) [PMID 15174051]; NDUFV2 (IntAct) [PMID 32814053]; NLRC4 (HPRD) [PMID 15174051]; NOS3 (IntAct) [PMID 32814053]; NPHS1 (HPRD) [PMID 15174051]; NR2E3 (IntAct/BioGRID) [PMID 20211142]; OBSL1 (HPRD) [PMID 15174051]; OR2T6 (HPRD) [PMID 15174051]; OR3A2 (HPRD) [PMID 15174051]; OR8D2 (HPRD) [PMID 15174051]; P3H2 (IntAct/BioGRID) [PMID 28514442, 33961781].
ZNF232 interacts with PALB2 (HPRD) [PMID 15174051]; PCDH1 (HPRD) [PMID 15174051]; PCED1B (HPRD) [PMID 15174051]; PDE4B (HPRD) [PMID 15174051]; PDZRN4 (HPRD) [PMID 15174051]; PEG3 (HPRD) [PMID 15174051]; PF4V1 (HPRD) [PMID 15174051]; PGBD1 (IntAct/BioGRID) [PMID 28514442, 33961781]; PKN1 (IntAct) [PMID 32814053]; PLA2G4F (HPRD) [PMID 15174051]; PLAG1 (HPRD) [PMID 15174051]; POU6F2 (HPRD) [PMID 15174051]; PPBP (HPRD) [PMID 15174051]; PPCDC (IntAct/BioGRID) [PMID 21516116, 25416956, 32296183]; PPP2R2D (IntAct/BioGRID) [PMID 28514442, 33961781]; PPT2 (IntAct/BioGRID) [PMID 28514442, 33961781]; PPWD1 (IntAct/BioGRID) [PMID 28514442, 33961781]; PRG4 (HPRD) [PMID 15174051]; PRPH (IntAct) [PMID 32814053]; PRSS3 (HPRD) [PMID 15174051]; QTRT2 (HPRD) [PMID 15174051]; RAB11A (IntAct) [PMID 32814053]; RANBP2 (HPRD) [PMID 15174051]; RANBP3 (HPRD) [PMID 15174051]; RESF1 (HPRD) [PMID 15174051].
ZNF232 interacts with RLF (HPRD) [PMID 15174051]; RNF40 (IntAct/BioGRID) [PMID 28514442, 33961781]; RPS18 (IntAct/BioGRID) [PMID 30021884]; RYR2 (HPRD) [PMID 15174051]; SACS (HPRD) [PMID 15174051]; SCAF1 (HPRD) [PMID 15174051]; SCAND1 (IntAct/BioGRID) [PMID 28514442, 33961781]; SCAND3 (IntAct/BioGRID) [PMID 28514442, 33961781]; SCN5A (HPRD) [PMID 15174051]; SEC61B (HPRD) [PMID 15174051]; SEMA6C (HPRD) [PMID 15174051]; SERPING1 (HPRD) [PMID 15174051]; SETX (HPRD) [PMID 15174051]; SGO2 (HPRD) [PMID 15174051]; SH3BP5 (HPRD) [PMID 15174051]; SLA2 (HPRD) [PMID 15174051]; SLC1A5 (HPRD) [PMID 15174051]; SLC25A13 (HPRD) [PMID 15174051]; SLC9A8 (HPRD) [PMID 15174051]; SORBS3 (HPRD) [PMID 15174051]; SPAST (HPRD) [PMID 15174051]; SPATA31A7 (HPRD) [PMID 15174051]; SRC (IntAct) [PMID 32814053]; ST13 (HPRD) [PMID 15174051]; THRAP3 (HPRD) [PMID 15174051].
ZNF232 interacts with TIAM1 (HPRD) [PMID 15174051]; TK1 (IntAct/BioGRID) [PMID 28514442]; TLN2 (HPRD) [PMID 15174051]; TMEM115 (HPRD) [PMID 15174051]; TRAK1 (BioGRID) [PMID 32296183]; TRAPPC11 (HPRD) [PMID 15174051]; TRIO (IntAct/BioGRID) [PMID 28514442, 33961781]; TSC22D1 (HPRD) [PMID 15174051]; TTN (HPRD) [PMID 15174051]; TTPAL (HPRD) [PMID 15174051]; TTR (HPRD) [PMID 15174051]; UQCRC1 (IntAct) [PMID 32814053]; USP48 (IntAct/BioGRID) [PMID 28514442, 33903120, 33961781]; VBP1 (IntAct) [PMID 32814053]; YY1 (IntAct/BioGRID) [PMID 20211142]; ZBTB10 (IntAct/BioGRID) [PMID 28514442, 33961781]; ZKSCAN1 (IntAct/BioGRID) [PMID 28514442, 33961781]; ZKSCAN3 (IntAct/BioGRID) [PMID 28514442, 33961781]; ZKSCAN4 (IntAct/BioGRID) [PMID 28514442, 33961781]; ZKSCAN5 (IntAct/BioGRID) [PMID 28514442, 33961781]; ZKSCAN8 (IntAct/BioGRID) [PMID 28514442, 33961781]; ZMYM1 (IntAct/BioGRID) [PMID 28514442, 33961781]; ZMYM6 (IntAct/BioGRID) [PMID 28514442, 33961781]; ZNF174 (IntAct/BioGRID) [PMID 28514442, 33961781]; ZNF197 (IntAct/BioGRID) [PMID 28514442, 33961781].
ZNF232 interacts with ZNF213 (IntAct/BioGRID) [PMID 28514442, 33961781]; ZNF24 (IntAct/BioGRID) [PMID 28514442, 32296183, 33961781]; ZNF263 (IntAct/BioGRID) [PMID 28514442, 33961781]; ZNF292 (HPRD) [PMID 15174051]; ZNF397 (IntAct/BioGRID) [PMID 26186194, 28514442, 33961781]; ZNF444 (IntAct/BioGRID) [PMID 28514442, 33961781]; ZNF445 (IntAct/BioGRID) [PMID 28514442, 33961781]; ZNF446 (IntAct/BioGRID/HPRD) [PMID 16189514, 20211142, 25416956, 28514442, 32296183, 33961781]; ZNF483 (IntAct/BioGRID) [PMID 28514442, 33961781]; ZNF496 (IntAct/BioGRID) [PMID 28514442, 33961781]; ZSCAN20 (IntAct/BioGRID) [PMID 26186194, 28514442, 33961781]; ZSCAN21 (IntAct/BioGRID) [PMID 28514442, 33961781]; ZSCAN23 (BioGRID) [PMID 33961781]; ZSCAN29 (IntAct/BioGRID) [PMID 28514442, 33961781]; ZSCAN30 (IntAct/BioGRID) [PMID 28514442, 33961781]; ZSCAN32 (IntAct/BioGRID) [PMID 26186194, 28514442, 32296183, 33961781].